Organism: Caenorhabditis elegans
Source: WormBase anatomy annotations

Genes expressed here (4):
- egl-18 (Putative transcription factor egl-18): WBPaper00004833
- elt-6 (Transcription factor elt-6): WBPaper00004833
- hcp-3 (Histone H3-like centromeric protein hcp-3): uncertain, WBPaper00005281
- ten-1 (EGF-like domain-containing protein;Teneurin-1;Tox-GHH domain-containing protein): WBPaper00025239

Structure: ABplpaappppp
embryonic cell
Identifier: WBbt:0005947
Parent terms: is a apoptotic cell; is a embryonic cell
